Phenotype: abnormal vestibuloocular reflex
Species: Mus musculus
Database: Mouse Genome Informatics, Mammalian Phenotype annotations of single-gene genotypes
Description: any anomaly in the nystagmus or deviation of the eyes in response to stimulation of the vestibular system in which impulses are conveyed from the semicircular canals and the otolithic membrane to the oculomotor nerve; this stimulation may occur by angular acceleration or deceleration or by irrigation of the ear with hot or cold water; normally, this reflex functions to maintain a stable retinal image during head rotation by generating appropriate compensatory eye movements
Identifier: MP:0004844
Synonyms: abnormal eye reflex; abnormal nystagmus; abnormal ocular reflex; abnormal vestibulo ocular reflex; abnormal VOR
Parent terms: is a abnormal reflex; is a abnormal vestibular system physiology
Child terms with annotated genes: absent vestibuloocular reflex (3); abnormal vestibuloocular dark reflex (1); abnormal vestibuloocular light reflex (1); abnormal vertical vestibuloocular reflex (1); abnormal horizontal vestibuloocular reflex (2)

Genes whose perturbation gives this phenotype (4):
- Grid2 (glutamate receptor, ionotropic, delta 2): Grid2<tm1Mim>/Grid2<tm1Mim> PMID:15813941; Grid2<Lc>/Grid2<+> PMID:15813941
- Lyst (lysosomal trafficking regulator): Lyst<bg>/Lyst<bg> PMID:3584547; Lyst<bg-J>/Lyst<bg-J> PMID:3584547
- Slitrk2 (SLIT and NTRK-like family, member 2): Slitrk2<tm1.1Jaru>/Slitrk2<tm1.1Jaru> PMID:35789858
- Zpld1 (zona pellucida like domain containing 1): Zpld1<cwh>/Zpld1<cwh> PMID:31455802; Zpld1<sprl>/Zpld1<sprl> PMID:31455802; Zpld1<cwh>/Zpld1<+> PMID:31455802

Further genes annotated to more specific terms (7):
- Pcdh15 (protocadherin 15)
- Slitrk6 (SLIT and NTRK-like family, member 6)
- Kcne1 (potassium voltage-gated channel, Isk-related subfamily, member 1)
- Zic3 (zinc finger protein of the cerebellum 3)
- cosa
- Ahr (aryl-hydrocarbon receptor)
- Nox3 (NADPH oxidase 3)
